Organism: Mus musculus (genes given as human orthologs)
Source: Harmonizome dataset MPO Gene-Phenotype Associations
Set type: phenotype
Association: gene-phenotype associations from phenotyping studies of knockout mice
Measurement: association by various assays depending on phenotype

Genes (51):
TNFRSF13B, PTPN22, IL6ST, BCL2L11, GADD45A, CDKN1A, WAS, FAS, MIR210, PTPRC, CD1D, LAT, HAVCR1, DTX1, APOE, IGHM, E2F2, TYROBP, TNIP1, RO60, IKZF3, TANK, IL2RB, PIK3C2A, PKN1,
MTA2, TBC1D10C, TLR8, CD72, SIAE, RASSF5, NFE2L2, NLRP3, RNF128, C4A, HLA-DQB1, BLNK, FCMR, RC3H1, FCGR2B, FASLG, ZC3H12A, CD22, TRAF3IP2, LIG4, CR2, TIMD4, LYN, PGAP3, ESR1,
LAT2

Set: increased anti-double stranded dna antibody level
increase in the level of antibodies that recognize double stranded DNA (Mammalian Phenotype Ontology, MP_0004762)
Link: http://www.informatics.jax.org/searches/Phat.cgi?id=MP:0004762
